Disease: esophagus adenocarcinoma
Species: Saccharomyces cerevisiae S288C
Database: Alliance of Genome Resources disease annotations
Description: An esophageal carcinoma that derives from epithelial cells of glandular origin.
Identifier: DOID:4914
Synonyms: adenocarcinoma of esophagus; esophageal adenocarcinoma; oesophageal adenocarcinoma
Parent terms: is a esophageal carcinoma; is a adenocarcinoma; is a Esophageal Neoplasms
Child terms with annotated genes: Barrett's adenocarcinoma (1)
Evidence codes: IEA electronic annotation

Associated genes (6):
- FKH1 (forkhead family transcription factor FKH1): marker via orthology, IEA based on FOXA1 (Hsa)
- CEF1 (Cef1p): marker via orthology, IEA based on CDC5L (Hsa)
- SOD2 (superoxide dismutase SOD2): implicated via orthology, IEA based on Sod2 (Rno)
- RAD10 (DNA repair protein RAD10): implicated via orthology, IEA based on ERCC1 (Hsa)
- VPS30 (beclin 1): marker via orthology, IEA based on BECN1 (Hsa), Becn1 (Rno)
- GTT2 (glutathione transferase GTT2): implicated via orthology, IEA based on GSTT1 (Hsa)

Further genes annotated to more specific terms (1):
ERG5
